Organism: Homo sapiens
Source: GenCC gene-disease validity submissions

Genes (1):
- KIF1B (kinesin family member 1B): limited (autosomal dominant, Ambry Genetics); limited (autosomal dominant, Labcorp Genetics (formerly Invitae)) PMID:11389829 PMID:15064763; supportive (autosomal dominant, Orphanet) PMID:11389829 PMID:20301462; limited (autosomal dominant, PanelApp Australia) PMID:11389829 PMID:25802885

Shown not to apply (1):
- KIF1B : disputed evidence (autosomal dominant, ClinGen) PMID:11389829 PMID:19503091

Disease: Charcot-Marie-Tooth disease type 2A1
Identifier: MONDO:0007308
